Organism: Mus musculus
Source: miRecords validated targets

Validated targets (1):
- Cacng2 (calcium channel, voltage-dependent, gamma subunit 2): PMID 19196972

microRNA: mmu-mir-219
